Organism: Homo sapiens
Source: Enrichr library DisGeNET
Set type: genes associated with a disease
Resource: https://www.disgenet.org

Genes (9):
CSHL1, GHRH, GNRH1, GNRHR, KISS1, KISS1R, LHB, NR5A1, TACR3

Gene set: Isolated lutropin deficiency (disorder)
